DrugBank Drug Targets
Organism: Homo sapiens
Source: Harmonizome
Sets of proteins targeted by drugs by manual literature curation

ABL2, CAMK4, CLK3, CSNK1G3, SLK (5-AMINO-3-{[4-(AMINOSULFONYL)PHENYL]AMINO}-N-(2,6-DIFLUOROPHENYL)-1H-1,2,4-TRIAZOLE-1-CARBOTHIOAMIDE)
GP1BA (liposomal prostaglandin E1)
MMP13 (BENZYL 6-BENZYL-5,7-DIOXO-6,7-DIHYDRO-5H-[1,3]THIAZOLO[3,2-C]PYRIMIDINE-2-CARBOXYLATE)
F11 ((1R)-2-{[AMINO(IMINO)METHYL]AMINO}-1-{4-[(4R)-4-(HYDROXYMETHYL)-1,3,2-DIOXABOROLAN-2-YL]PHENYL}ETHYL NICOTINATE)
ESR1, NCOA2 (4-[(1S,2S,5S)-5-(HYDROXYMETHYL)-6,8,9-TRIMETHYL-3-OXABICYCLO[3.3.1]NON-7-EN-2-YL]PHENOL)
CASP3 (4-[5-(2-CARBOXY-1-FORMYL-ETHYLCARBAMOYL)-PYRIDIN-3-YL]-BENZOIC ACID)
DPP4 (1-[2-(S)-AMINO-3-BIPHENYL-4-YL-PROPIONYL]-PYRROLIDINE-2-(S)-CARBONITRILE)
TPSB2 ([4-(3-AMINOMETHYL-PHENYL)-PIPERIDIN-1-YL]-(5-PHENETHYL- PYRIDIN-3-YL)-METHANONE)
JAK1, JAK2, JAK3, TYK2 (3-{(3R,4R)-4-methyl-3-[methyl(7H-pyrrolo[2,3-d]pyrimidin-4-yl)amino]piperidin-1-yl}-3-oxopropanenitrile)
NOS3 (Se-Ethyl-Isoselenourea)
PSMA7 (2-ACETYLAMINO-4-METHYL-PENTANOIC ACID [1-(1-FORMYL-PENTYLCARBAMOYL)-3-METHYL-BUTYL]-AMIDE)
FABP4 (9-benzyl-2,3,4,9-tetrahydro-1H-carbazole-8-carboxylic acid)
CELA1 (2-[4-[[(S)-1-[[(S)-2-[[(Rs)-3,3,3-Trifluoro-1-Isopropyl-2-Oxopropyl]Aminocarbonyl]Pyrrolidin-1-Yl-]Carbonyl]-2-Methylpropyl]Aminocarbonyl]Benzoylamino]Acetic Acid; A N-acylpyrrolidine that has formula C26H33F3N4O7. (Chemical Entities of Biological Interest Ontology, CHEBI_42556))
SLC16A10 (Beta-Alanine)
HPD ((1-Tert-Butyl-5-Hydroxy-1h-Pyrazol-4-Yl)-(6-Methanesulfonyl-4'-Methoxy-2-Methyl-Biphenyl-3-Yl)-Methanone)
SKP1 ((2S)-2-(1H-indol-3-yl)hexanoic acid)
LTA4H (5-[2-(4-hydroxyphenyl)ethyl]benzene-1,3-diol; A stilbenol that is 1,1'-ethane-1,2-diyldibenzene with hydroxy groups at positions 1, 3 and 4'. (Chemical Entities of Biological Interest Ontology, CHEBI_4582))
CA2 (4-(Hydroxymercury)Benzoic Acid)
RNASE1, RNASE2, RNASE3 (Adenosine-2'-5'-Diphosphate)
GM2A (Platelet Activating Factor; A 2-acyl-1-alkyl-sn-glycero-3-phosphocholine where the 2-O-acyl group is specified as acetyl; a potent phospholipid activator and mediator of many leukocyte functions, including platelet aggregation, inflammation, and anaphylaxis. (Chemical Entities of Biological Interest Ontology, CHEBI_36707))
GCDH (S-4-Nitrobutyryl-Coa)
SDF2 (Malonate Ion)
PKIA, PRKACA (N-[2-(METHYLAMINO)ETHYL]-5-ISOQUINOLINESULFONAMIDE)
NOS1, NOS2 (N-(4-(2-((3-Chlorophenylmethyl)Amino)Ethyl)Phenyl)-2-Thiophecarboxamidine)
ACHE (3,8-Diamino-6-Phenyl-5-[6-[1-[2-[(1,2,3,4-Tetrahydro-9-Acridinyl)Amino]Ethyl]-1h-1,2,3-Triazol-4-Yl]Hexyl]-Phenanthridinium)
ANXA5 (L-Alpha-Glycerophosphorylserine)
GMDS (Guanosine-5'-Diphosphate-Rhamnose)
PDE4D (1-(4-Methoxyphenyl)-3,5-Dimethyl-1h-Pyrazole-4-Carboxylic Acid Ethyl Ester)
PDXK (N6-METHYL-(R)-ROSCOVITINE, R-2-[6-(BENZYL-METHYL-AMINO)-9-ISOPROPYL-9H-PURIN-2-YLAMINO]-BUTAN-1-OL)
ABO (4-AMINO-2-OCTYLOXY-6-HYDROXYMETHYL-TETRAHYDRO-PYRAN-3,5-DIOL)
